# thromboxane-A synthase activity

Organism: Macaca mulatta
Source: Gene Ontology annotations
Aspect: molecular function
Evidence codes: IBA biological aspect of ancestor; IEA electronic annotation

Catalysis of the reaction: prostaglandin H(2) = thromboxane A(2).

Genes annotated directly (2):
- CYP2S1 (cytochrome P450 family 2 subfamily S member 1): enables, IEA
- TBXAS1 (thromboxane A synthase 1): enables, IEA; IBA

Identifier: GO:0004796
Parent terms: is a intramolecular oxidoreductase activity
